# PMC10809359__F7

Organism: Homo sapiens
Source: Harmonizome dataset PFOCR Pathway Figure Associations 2024
Set type: pathway
Association: protein-pathway associations extracted from figures in published literature
Measurement: association by literature curation

PPI network of the signalling molecules regulating macrophage activity and HIF-1 signalling pathways (Pathway Figure Optical Character Recognition, )

Genes (19):
ALDOC ANK1 ARG1 BLK CD177 FES HMOX1 IL4 IL4R ITGAM LDHB MMP2 PFKFB3 RPL35 RPL8 RPS12 RPS16 RPS6 TIMP1

Study: PMC10809359
Link: https://pfocr.wikipathways.org/figures/PMC10809359__F7.html
